# P450-containing electron transport chain

Organism: Caenorhabditis elegans
Source: Gene Ontology annotations
Aspect: biological process
Evidence codes: IEA electronic annotation

A electron transport chain in which one or more electron carriers operate to transfer electrons from donors to a cytochrome P450 protein or domain. Electron carriers operating in this chain include FAD-containing flavoproteins or domains, FMN domains, ferredoxins and cytochrome b5. The reduced cytochrome P450 functions as the terminal oxidase and participates in a wide range of biochemical pathways.

Genes annotated directly (1):
- fdx-2 (2Fe-2S ferredoxin-type domain-containing protein): involved in, IEA

Identifier: GO:0140647
Parent terms: is a electron transport chain
